Organism: Homo sapiens
Source: Enrichr library PFOCR Pathways 2023
Set type: genes read from a pathway figure of a published paper
Resource: https://pfocr.wikipathways.org/

Genes (9):
- KEAP1 (kelch like ECH associated protein 1)
- FTH1 (ferritin heavy chain 1)
- IREB2 (iron responsive element binding protein 2)
- CISD1 (CDGSH iron sulfur domain 1)
- GPX4 (glutathione peroxidase 4)
- PHKG2 (phosphorylase kinase catalytic subunit gamma 2)
- SLC7A11 (solute carrier family 7 member 11)
- SLC3A2 (solute carrier family 3 member 2)
- MT1G (metallothionein 1G)

Set: PMC7481593 F2
Study: PMC7481593
